GO term: beta-D-galactosyl-(1->3)-N-acetyl-beta-D-galactosaminide alpha-2,3- sialyltransferase activity
Species: Homo sapiens
Database: Gene Ontology annotations
Description: Catalysis of the reaction: beta-D-galactosyl-(1->3)-N-acetyl-beta-D-galactosaminyl derivative + CMP-N-acetyl-beta-neuraminate = N-acetyl-alpha-neuraminyl-(2->3)-beta-D-galactosyl-(1->3)-N-acetyl-beta-D-galactosaminyl derivative + CMP + H+.
Identifier: GO:0047288
Synonyms: monosialoganglioside sialyltransferase
Parent terms: is a sialyltransferase activity
Aspect: molecular function
Evidence codes: IBA biological aspect of ancestor; IDA direct assay; IEA electronic annotation; TAS traceable author statement

Genes annotated directly (4):
- ST3GAL3 (ST3 beta-galactoside alpha-2,3-sialyltransferase 3): enables, TAS
- ST3GAL2 (ST3 beta-galactoside alpha-2,3-sialyltransferase 2): enables, IDA (has input beta-D-Gal-(1->3)-beta-D-GalNAc-(1->4)-beta-D-Gal-(1->4)-beta-D-Glc-(1<->1')-Cer; part of sialylation; part of glycolipid biosynthetic process; has output alpha-Neu5Ac-(2->3)-beta-D-Gal-(1->3)-beta-D-GalNAc-(1->4)-beta-D-Gal-(1->4)-beta-D-Glc-(1<->1')-Cer(1-); has input beta-Gal-(1->3)-beta-GalNAc-(1->4)-[alpha-Neu5Ac-(2->8)-alpha-Neu5Ac-(2->3)]-beta-Gal-(1->4)-beta-Glc-(1<->1')-Cer(2-)) PMID:9266697; TAS; IEA
- ST3GAL1 (ST3 beta-galactoside alpha-2,3-sialyltransferase 1): enables, TAS; IEA
- ST3GAL4 (ST3 beta-galactoside alpha-2,3-sialyltransferase 4): enables, IDA (part of glycolipid biosynthetic process; part of sialylation; has input beta-D-Gal-(1->3)-beta-D-GalNAc-(1->4)-beta-D-Gal-(1->4)-beta-D-Glc-(1<->1')-Cer; has output alpha-Neu5Ac-(2->3)-beta-D-Gal-(1->3)-beta-D-GalNAc-(1->4)-beta-D-Gal-(1->4)-beta-D-Glc-(1<->1')-Cer(1-); part of glycolipid biosynthetic process) PMID:8288606; TAS; IEA; IBA
